ICD10:H2
Homo sapiens, DISEASES (Jensen lab), knowledge channel; confidence from 1 to 5

Genes annotated directly (3):
- FBN1 (fibrillin 1): confidence 5, MedlinePlus
- ADAMTSL4 (ADAMTS like 4): confidence 5, MedlinePlus
- PAX6 (paired box 6): confidence 5, MedlinePlus

Genes annotated directly: confidence 4, UniProtKB-KW (99):
RDH11 CRYGD PIK3C2A BFSP2 COL11A1 HYCC1 ERCC2 GFER GJA1 MVK RAB3GAP1 CLPB LIM2 TDRD7 EBP FOXE3 SLC33A1 SMG8 GJA8 COL2A1 PANK4 ABHD12 NHS GALK1 VIM
ERCC6 DKC1 VPS4A CHMP4B RECQL4 CRYGB SLC2A1 LSS SRD5A3 TRPM3 CRYBB2 GCNT2 ERCC1 FTL DMPK CRYGS SLC16A12 FAR1 MT-CYB MAF PITX3 CRYBA4 GLS OCRL PISD
FYCO1 COPB1 MED27 DNMBP VSX2 IARS2 AGPS HSF4 MIP EPHA2 RAB3GAP2 LEMD2 CRYBA1 KCNJ13 SIPA1L3 MSMO1 CRYBB1 NUP188 AGK CRYAA INPP5K CRYBA2 VCAN CRYAB ABHD5
MYH9 WFS1 LONP1 GJA3 HMX1 BFSP1 OPA3 NOP10 UNC45B CRYBB3 CRYGC PHYH TKFC ARL2 GALT LOC102724652 PEX7 CTDP1 GNPAT SIX6 EPG5 KCNA4 PSMC3 CYP27A1
